Glucose-6-phosphatase catalytic subunit 1 messenger RNA (G6PC1 mRNA)
Therapeutic Target Database, clinical trial target

Gene: G6PC1
Synonyms: Glucose-6-phosphatase (mRNA); G-6-Pase (mRNA); G6Pase (mRNA); Glucose-6-phosphatase alpha (mRNA); G6Pase-alpha (mRNA)
Class: mRNA target
EC number: EC 3.1.3.9
Function: Hydrolyzes glucose-6-phosphate to glucose in the endoplasmic reticulum. Forms with the glucose-6-phosphate transporter (SLC37A4/G6PT) the complex responsible for glucose production in the terminal step of glycogenolysis and gluconeogenesis. Hence, it is the key enzyme in homeostatic regulation of blood glucose levels. {ECO:0000269|PubMed:10960498, ECO:0000269|PubMed:12093795, ECO:0000269|PubMed:15542400, ECO:0000269|PubMed:9332655, ECO:0000269|PubMed:9497333}.

Drugs by highest clinical status
Phase 1: mRNA-3745
